Organism: Homo sapiens
Source: DisGeNET, curated associations
Class: Disease or Syndrome

Associated genes (10):
- MMUT (methylmalonyl-CoA mutase): score 0.50; CTD; 1 papers
- ACSF3 (acyl-CoA synthetase family member 3): score 0.40; CTD; 1 papers
- CRABP2 (cellular retinoic acid binding protein 2): score 0.30; CTD; 1 papers
- GPD2 (glycerol-3-phosphate dehydrogenase 2): score 0.30; CTD; 1 papers
- SEPTIN2 (septin 2): score 0.30; CTD; 1 papers
- SOD2 (superoxide dismutase 2): score 0.30; CTD; 1 papers
- SUCLG2 (succinate-CoA ligase GDP-forming subunit beta): score 0.30; CTD; 1 papers
- CYCS (cytochrome c, somatic): score 0.30; CTD; 1 papers
- SEPTIN11 (septin 11): score 0.30; CTD; 1 papers
- CAVIN1 (caveolae associated protein 1): score 0.30; CTD; 1 papers

Disease: Methylmalonic acidemia
UMLS: C0268583
